phototransduction, visible light
Xenopus laevis, Gene Ontology annotations

The sequence of reactions within a cell required to convert absorbed photons from visible light into a molecular signal. A visible light stimulus is electromagnetic radiation that can be perceived visually by an organism; for organisms lacking a visual system, this can be defined as light with a wavelength within the range 380 to 780 nm.

Identifier: GO:0007603
Synonyms: visual cascade; visual transduction
Parent terms: is a phototransduction; is a detection of visible light
Child terms with annotated genes: G protein-coupled opsin signaling pathway (2)
Aspect: biological process
Evidence codes: ISS sequence or structural similarity

Genes annotated directly (3):
- gnaq.L (guanine nucleotide binding protein (G protein), q polypeptide L homeolog): acts upstream of or within, ISS (occurs in pinealocyte)
- gna11.L (guanine nucleotide binding protein (G protein), alpha 11 (Gq class) L homeolog): acts upstream of or within, ISS (occurs in pinealocyte)
- gnaq.S (guanine nucleotide binding protein (G protein), q polypeptide S homeolog): acts upstream of or within, ISS (occurs in pinealocyte)

Further genes annotated to more specific terms (2):
gnat1.L rho.2.L
